COR-L105
Homo sapiens, Harmonizome dataset Sanger Dependency Map Cancer Cell Line Proteomics

cell line derived from Non-Small Cell Lung Carcinoma Metastasis (Cell Model Passports, SIDM00513)

Link: https://cellmodelpassports.sanger.ac.uk/passports/SIDM00513
Set type: cell line
Association: gene-cell line associations by differential expression of genes across cell lines
Measurement: protein expression by mass spectrometry

Higher abundance (98):
HLA-DPB1 BZW1 TCIRG1 NDUFB3 FAM193B COX4I1 CHD6 DHRS7 FAM120C LOC105374084 NHERF1 TSPAN3 NDUFB10 NDUFC2 HSPA1L CAST ECSIT CBX2 FDXR DLD NDUFA7 ACADSB ACY1 OR52N2 ANK2
HLA-DPA1 HSPD1 EXOC8 NDUFS4 MUC16 LOC440792 COQ9 CTSL IRAK4 NDUFB11 SUCLG1 TOR1AIP2 KGD4 CAMSAP2 MYO1E MCEE CD59 NDUFV3 UNC119B RAB27B RAB10 LIPA UQCRFS1 HSPA9 GOT1
BLVRB VAPA ACTG1P22 BET1 HLA-DOA PRDX5 MIMS1 COX6B1 OGDH SIAE NDUFS8 IDH3A BAZ1A CD74 HLA-DRB3 PRDX3 RETSAT FTH1 ANXA4 LOC102724978 DUSP23 CLN5 MRRF DLST AIFM1
CRYBG3 NDUFA8 NDUFS1 NUDT12 MARS2 NDUFA10 IRF4 FASTKD1 IGHVII-60-1 SUCLG2 ANKS1B DCP1A REEP6 CRAT NDUFV2 COL10A1 COX5A SERPINB1 NDUFB7 ENGASE COX5B HLA-DQA1 CBR1

Lower abundance (99):
AGO2, ALYREF, ANXA6, ARAP1, ASH2L, BCLAF1, BRD4, BUD31, CDC5L, CDC73, CDK16, CDK4, CHD1, CHERP, CPSF4, CRNKL1, CTH, DDX23, DSC2, EFTUD2, EP400, ERO1B, FILIP1, GLE1, HIRIP3,
HNRNPA1, HNRNPD, HNRNPH1, HNRNPR, IK, INCENP, LDHB, LOC642515, MFAP1, MICAL2, NCBP2, NELFE, NOP10, NUP107, NUP54, PANK4, PHF5A, PIKFYVE, PLRG1, PNN, POLDIP3, POLR2A, POLR2D, PPCDC, PPP2R5C,
PREPL, PRPF19, PRPF38A, PRPF4, PRPF40A, PRPF6, RAE1, RALGAPA1, RBM42, RBM8A, RCC1, RNF114, RNF5, RNPS1, RRN3, SAP18, SF3A3, SF3B3, SF3B6, SFPQ, SIN3A, SLC38A10, SMARCB1, SMARCC1, SMC1A,
SMC3, SMC5, SMU1, SNRNP200, SNRNP40, SNRPA1, SNRPD1, SNRPD3, SRRT, SRSF10, SRSF3, SRSF4, SRSF7, STAG2, SUPT6H, TARDBP, THRAP3, TMEM209, TTF2, UBR5, URI1, VWA5A, ZMYM3, ZNF326
